Organism: Mus musculus
Source: Alliance of Genome Resources curated wild-type expression
Aspect: anatomical structure

Genes expressed here (2):
- Fstl1 (follistatin-like 1): (TS15, RNA in situ) PMID:17129766
- Nodal (nodal growth differentiation factor): (TS16, knock-in reporter) PMID:16564040

Structure: future forebrain roof plate
Identifier: EMAPA:32935
Parent terms: is a future brain roof plate; part of future forebrain
